Organism: Homo sapiens
Source: Alliance of Genome Resources disease annotations
Evidence codes: IEP expression pattern

Associated genes (1):
- KIT (KIT proto-oncogene, receptor tyrosine kinase): marker, IEP PMID:17367465

Disease: endometrial stromal sarcoma
An endometrial stromal tumor that has material basis in connective tissue.
Identifier: DOID:4226
Synonyms: endometrial stromal sarcoma, high grade; endometrial stromal sarcomas; ESS; undifferentiated endometrial sarcoma
Parent terms: is a endometrial stromal tumor; is a Complex and Mixed Neoplasms
